Organism: Homo sapiens
Source: miEAA, GO Annotations indirect mature

microRNAs (38):
- hsa-miR-8073
- hsa-miR-3619-5p
- hsa-miR-197-3p
- hsa-miR-3202
- hsa-miR-6794-3p
- hsa-miR-5580-3p
- hsa-miR-7-5p
- hsa-miR-27a-3p
- hsa-miR-3681-3p
- hsa-miR-4255
- hsa-miR-142-3p
- hsa-miR-619-3p
- hsa-miR-4699-3p
- hsa-miR-214-3p
- hsa-miR-8085
- hsa-miR-128-3p
- hsa-miR-9500
- hsa-miR-7515
- hsa-miR-7852-3p
- hsa-miR-6510-5p
- hsa-miR-4747-5p
- hsa-miR-190a-3p
- hsa-miR-124-3p
- hsa-miR-27b-3p
- hsa-miR-484
- hsa-miR-1178-5p
- hsa-miR-216a-3p
- hsa-miR-490-3p
- hsa-miR-5196-5p
- hsa-miR-129-5p
- hsa-miR-6731-5p
- hsa-miR-6073
- hsa-miR-193b-3p
- hsa-miR-761
- hsa-miR-26b-5p
- hsa-miR-4803
- hsa-miR-6760-5p
- hsa-miR-378a-3p

microRNA set: tRNA-intron endonuclease activity (GO:0000213)
